growth plate cartilage axis specification (GO:0003421)
Mus musculus, miEAA, GO Annotations indirect mature

microRNAs (2):
- mmu-miR-101b-3p
- mmu-miR-5128
